# Hrd1p ubiquitin ligase ERAD-L complex

Organism: Aspergillus nidulans FGSC A4
Source: Gene Ontology annotations
Aspect: cellular component
Evidence codes: IEA electronic annotation

A multiprotein complex that recognizes and ubiquitinates proteins with misfolded luminal domains during ER-associated protein degradation (ERAD). In S. cerevisiae, this complex contains the ubiquitin ligase Hrd1p.

Genes annotated directly (2):
- ANIA_08258 (E2 ubiquitin-conjugating protein UBC7): part of, IEA
- npl4 (nuclear protein localization protein 4): part of, IEA

Identifier: GO:0000839
Parent terms: is a Hrd1p ubiquitin ligase complex
